peptide catabolic process
Danio rerio, Gene Ontology annotations

The chemical reactions and pathways resulting in the breakdown of peptides, compounds of 2 or more (but usually less than 100) amino acids where the alpha carboxyl group of one is bound to the alpha amino group of another.

Identifier: GO:0043171
Synonyms: peptide breakdown; peptide catabolism; peptide degradation
Parent terms: is a peptide metabolic process; is a catabolic process
Aspect: biological process
Evidence codes: IBA biological aspect of ancestor

Genes annotated directly: involved in, IBA (8):
- erap1b (endoplasmic reticulum aminopeptidase 1b)
- erap1a (endoplasmic reticulum aminopeptidase 1a)
- trhde.1 (thyrotropin releasing hormone degrading enzyme, tandem duplicate 1)
- anpeplb (alanyl aminopeptidase, membrane like b)
- enpep (glutamyl aminopeptidase)
- ide (insulin degrading enzyme)
- trhde.2 (thyrotropin releasing hormone degrading enzyme, tandem duplicate 2)
- npepps (aminopeptidase puromycin sensitive)
